Birk-Barel syndrome
Homo sapiens, Orphanet rare diseases and associated genes

Intellectual disability, Birk-Barel type is a rare, genetic, syndromic intellectual disability characterized by congenital central hypotonia, developmental delay, moderate to severe intellectual disability and subtle dysmorphic features which evolve over time (dolichocephaly, myopathic facies, ptosis, short and broad philtrum, tented upper lip vermillion, palatal anomalies, mild micro- and/or retrognathia). Patients present reduced facial movements, lethargy, weak cry, transient neonatal hypoglycemia, severe feeding difficulties and failure to thrive. Dysphagia, particularly of solid food, asthenic body build, joint contractures and scoliosis are additional features.

Identifier: ORPHA:166108
Parent terms: is a Neurological channelopathy of the central nervous system due to a genetic potassium channel defect; is a Rare syndromic intellectual disability without multiple congenital anomalies/dysmorphic syndrome

Associated genes (1):
- KCNK9 (potassium two pore domain channel subfamily K member 9): disease-causing germline mutation(s), PMID:18678320
